SLC2A4RG (SLC2A4 regulator)
Homo sapiens, ChEA3 tissue library, heart

Content: genes co-expressed with the factor in samples of this tissue

Co-expressed genes (300):
CIAO3, HSPBP1, SHARPIN, DNAJC4, MZT2B, PSMB10, ATP5F1D, TLE5, FASTK, GAMT, HSF1, HEXD, CHLSN, ZNF358, CTDSP1, MCRIP1, BAD, GUK1, VPS28, URM1, SSNA1, TAFAZZIN, ENKD1, DYNC2I2, MRPL12,
NECAB3, UCK1, SGTA, FAM89B, HACL2, IL17RC, FAM3A, DGCR6L, ECI1, TUFM, VEGFB, NELFB, FUZ, CUEDC2, RABEP2, IFRD2, HDAC11, PMVK, SLX9, HIGD2A, TFEB, AURKAIP1, ADORA2A, C11orf68, INTS11,
RNF208, REX1BD, FBRSL1, MRPS24, TMEM222, ZFTRAF1, METTL26, PRDX5, SPSB3, ECSIT, MZT2A, NPEPL1, MRPL41, AIP, MRPL23, TMED1, HRAS, GTPBP6, PIN1, RPP25L, MAP2K2, IL11RA, CCDC22, NDUFB7, ANTKMT,
SLC66A2, USF2, ZNF865, MRPL53, EGFL7, RASGRP2, DCXR, ATG4D, RNF167, FBXL15, POLR2J, GPX4, PPDPF, CCDC124, ZNF768, MBD3, DPP7, PTPA, LRP3, KANK3, ACTR1B, GLI4, COMTD1, ABHD17A, PWWP2B,
FAM234A, C16orf86, MPND, SNTA1, STX10, BCAT2, PRADC1, CDIP1, MRPL43, MAF1, CCDC106, NDUFA11, INPP5E, ULK3, GPSM1, MRPL28, LAMTOR1, TNFSF12, PPP1R12C, WDR83OS, ATP5MC2, PYCR2, EXOC3L1, SELENOO, MRPL38,
HAGHL, MIGA2, C8orf82, ACAP3, CLTB, TAB1, BAP1, UCKL1, NDUFB8, ZNF524, CUEDC1, DUS1L, NDUFAF3, PAXX, TOM1, SH2B1, NDUFA13, TMEM219, ST6GALNAC4, GIT1, PPP1R16A, CIAO2B, RBM42, ARHGAP4, PLEKHH3,
RFXANK, NME3, CASKIN2, TMEM8B, SGSM3, INAFM1, RTL8C, PPP1R14A, JOSD2, MUL1, CTBP1, PMPCA, TP53I13, ROGDI, BTBD6, PPP2R3B, PHETA1, TMEM175, NUDT16L1, VPS4A, NDUFA3, DOK7, MAP3K10, GADD45GIP1, NCAPH2,
PCIF1, DMAC2, ZNF787, SLC25A11, CHCHD10, MAP1LC3A, SDR39U1, POMGNT1, TCEA2, EVI5L, EMC6, CRAT, MIB2, SIGIRR, TMEM129, NDUFB11, GSDMD, ALKBH7, CRIP2, CDIPT, MRPS11, RAB11B, CDC34, MRPS26, COX4I1,
TPRN, SCAND1, SIVA1, HES4, BRI3, FKBP8, ACADS, SORBS3, SNRNP25, PCYT2, ST3GAL4, PTGES2, ENTPD6, SOX18, SAT2, MARCHF9, LIMS2, PRR14, ITPK1, PAM16, NDUFS8, ECH1, SIRT6, TWF2, TRIR,
TMEM109, ECHS1, FIZ1, ERCC1, MRPS12, NTHL1, BANF1, MYPOP, UXT, BRF1, ZFAND2B, RP11-2C24.9, TBC1D10B, CLASRP, TIMM44, NT5M, SH2D3C, CLPP, TSSC4, ATP5MC1, SRPK3, NAXE, REXO1, SF3B5, HSD17B10,
AGPAT2, MRPL24, ARRDC1, CARD10, PHF1, HSPB1, ABHD14A, SCO2, SLC39A3, CD81, RFX1, CHMP1A, EFNB1, LIN7B, AUP1, RXRB, TMEM205, HSPA12B, ESRRA, SLC35A4, SLC6A8, RGL2, THRA, ZBTB17, FAHD2A,
GCAT, ST3GAL3, CCDC107, C1QTNF5, THAP4, TRMT2A, CCDC61, FBXW5, RPS19BP1, POMC, TRABD, PRKAR1B, RTL8A, CLEC3B, POLL, SRF, FLOT1, USP20, DNPH1, LSM14B, PPP6R2, PQBP1, SLC25A42, POLR2I, RAB3IL1
